CENPQ
Homo sapiens, miEAA, miRTarBase mature

microRNAs (49):
- hsa-miR-331-5p
- hsa-miR-4653-3p
- hsa-miR-124-3p
- hsa-miR-519b-3p
- hsa-miR-5586-3p
- hsa-miR-1321
- hsa-miR-519d-3p
- hsa-miR-548ax
- hsa-miR-7161-5p
- hsa-miR-548ao-5p
- hsa-miR-374a-5p
- hsa-miR-6760-5p
- hsa-miR-26b-5p
- hsa-miR-4433a-3p
- hsa-miR-93-5p
- hsa-miR-193b-3p
- hsa-miR-3910
- hsa-miR-3074-3p
- hsa-miR-6888-5p
- hsa-miR-20b-5p
- hsa-miR-4760-3p
- hsa-miR-519c-3p
- hsa-miR-4282
- hsa-miR-599
- hsa-miR-4756-5p
- hsa-miR-21-5p
- hsa-miR-3162-5p
- hsa-miR-361-5p
- hsa-miR-4796-3p
- hsa-miR-106b-5p
- hsa-miR-17-5p
- hsa-miR-519a-3p
- hsa-miR-605-5p
- hsa-miR-4768-3p
- hsa-miR-526b-3p
- hsa-miR-548u
- hsa-miR-4739
- hsa-miR-4775
- hsa-miR-4493
- hsa-miR-106a-5p
- hsa-miR-605-3p
- hsa-miR-6126
- hsa-miR-448
- hsa-miR-548ah-5p
- hsa-miR-4735-5p
- hsa-miR-6509-5p
- hsa-miR-590-3p
- hsa-miR-3609
- hsa-miR-20a-5p
